# socket cell(WBbt:0005750)

Organism: Caenorhabditis elegans
Source: WormEnrichr library Anatomic Associations WormBase 2018
Set type: genes associated with an anatomical structure

Genes (68):
- mir-235 (ncRNA)
- mab-31 (Male abnormal protein mab-31)
- ten-1 (EGF-like domain-containing protein;Teneurin-1;Tox-GHH domain-containing protein)
- top-1 (DNA topoisomerase 1)
- unc-6 (Netrin unc-6)
- ztf-6 (Zinc finger protein ztf-6)
- rig-1 (neuRonal IGCAM)
- dpy-31 (Zinc metalloproteinase dpy-31)
- alr-1 (Homeobox ARX homolog alr-1)
- srp-6 (Serpin domain-containing protein)
- F21G4.1 (Solute carrier organic anion transporter family member)
- snf-12 (Sodium-dependent transporter snf-12)
- grl-12 (Ground-like domain-containing protein)
- wrt-5 (Warthog protein 5)
- flp-15 (FMRF-Like Peptide)
- daf-6 (SSD domain-containing protein)
- pdfr-1 (Calcitonin receptor-like protein 1)
- crp-1 (Cdc-42 Related Protein)
- tbb-4 (Tubulin beta-4 chain)
- unc-129 (BMP-like protein unc-129)
- lin-44 (Abnormal cell lineage protein 44)
- unc-53 (Adapter protein unc-53;Calponin-homology (CH) domain-containing protein)
- lev-8 (AcetylCholine Receptor)
- unc-33 (Amidohydrolase-related domain-containing protein;Protein unc-33)
- djr-1.2 (Glutathione-independent glyoxalase DJR-1.2)
- nhr-67 (Nuclear hormone receptor family member nhr-67)
- aak-2 (5'-AMP-activated protein kinase catalytic subunit alpha-2)
- wrk-1 (Ig-like domain-containing protein)
- aakg-5 (CBS domain-containing protein)
- pnc-1 (nicotinamidase)
- nas-37 (Zinc metalloproteinase nas-37)
- wrt-6 (Warthog protein 6 N-product)
- nhx-3 (putative Na(+)/H(+) antiporter nhx-3)
- itx-1 (InTestinal NeureXin-like)
- inx-12 (Innexin-12)
- inx-8 (Innexin-8)
- gsp-4 (Serine/threonine-protein phosphatase PP1-delta)
- inx-13 (Innexin)
- dpy-14 (Nematode cuticle collagen N-terminal domain-containing protein)
- F44A2.3 (Lipid-binding serum glycoprotein C-terminal domain-containing protein)
- aakg-4 (CBS domain-containing protein)
- rcan-1 (Calcipressin-like protein)
- cat-2 (Biopterin-dependent aromatic amino acid hydroxylase family profile domain-containing protein;Tyrosine 3-monooxygenase)
- lite-1 (High-energy light unresponsive protein 1)
- ZK792.4 (ANK_REP_REGION domain-containing protein)
- gon-14 (HAT C-terminal dimerization domain-containing protein)
- dbl-1 (Protein dbl-1)
- argk-1 (arginine kinase)
- ztf-16 (Zinc finger protein ztf-16)
- ets-4 (Transcription factor ets-4)
- ant-1.4 (ADP/ATP translocase)
- inx-5 (Innexin-5)
- lin-26 (Transcription factor lin-26)
- ser-3 (G-protein coupled receptors family 1 profile domain-containing protein)
- trak-1 (HAP1 N-terminal domain-containing protein)
- unc-73 (CRAL-TRIO domain-containing protein;DH domain-containing protein;Rho guanine nucleotide exchange factor 26;Triple functional domain protein)
- sin-3 (Paired amphipathic helix protein sin-3)
- hlh-29 (BHLH domain-containing protein)
- sta-2 (Signal transducer and activator of transcription b)
- bus-18 (Lysophosphatidylinositol acyltransferase 10)
- egl-17 (uncharacterized protein)
- unc-7 (Innexin;Innexin unc-7)
- ptr-10 (SSD domain-containing protein)
- mocs-1 (Molybdenum cofactor sulfurase)
- adt-2 (A disintegrin and metalloproteinase with thrombospondin motifs adt-2;Peptidase M12B domain-containing protein)
- tba-9 (Tubulin alpha chain)
- itr-1 (Inositol 1,4,5-trisphosphate receptor itr-1)
- tkr-1 (putative G-protein coupled receptor tkr-1)
